MHC class I NK cell receptor 2DL3 (CD158b2)
Therapeutic Target Database, clinical trial target

Gene: KIR2DL3
Synonyms: p58.2 MHC class-I-specific NK receptor; p58 natural killer cell receptor clone CL-6; p58 NK receptor CL-6; Natural killer-associated transcript 2; NKAT2b; NKAT2a; NKAT2; NKAT-2; Killer inhibitory receptor cl 2-3; Killer cell immunoglobulin-like receptor 2DL3; KIRCL23; KIR-023GB; CD158B2; CD158 antigen-like family member B2
Class: Immunoglobulin
Function: Receptor on natural killer (NK) cells for HLA-C alleles (HLA-Cw1, HLA-Cw3 and HLA-Cw7). Inhibits the activity of NK cells thus preventing cell lysis.

Drugs by highest clinical status
Phase 2: IPH-2102 (antagonist); mab 1-7F9; IPH-2101 (modulator)
